Organism: Homo sapiens
Source: Harmonizome dataset GWASdb SNP-Disease Associations
Set type: disease
Association: gene-disease associations by manual GWAS curation
Measurement: genetic association by data aggregation from genome-wide association and other genetic association studies

Genes (14):
HLA-DQA1 PLA2R1 APOL1 PSMB8 MTMR3 TNFSF13 CFH MPDU1 HORMAD2 ACOXL IGHMBP2 BBS9 HLA-DPB1 PIGR

Gene list: nephritis
Link: http://jjwanglab.org/gwasdb/gwasdb2/gwasdb2/go_trait/DOID:10952
